# developmental and epileptic encephalopathy 93

Organism: Xenopus laevis
Source: Alliance of Genome Resources disease annotations
Evidence codes: IEA electronic annotation

A developmental and epileptic encephalopathy characterized by delayed psychomotor development, early-onset refractory seizures, and impaired intellectual development that has material basis in heterozygous mutation in the ATP6V1A gene on chromosome 3q13.31.

Associated genes (2):
- atp6v1a.S (ATPase H+ transporting V1 subunit A S homeolog): implicated via orthology, IEA based on ATP6V1A (Hsa)
- atp6v1a.L (ATPase H+ transporting V1 subunit A L homeolog): implicated via orthology, IEA based on ATP6V1A (Hsa)

Identifier: DOID:0112275
Synonyms: DEE93; IECEE3; infantile or early childhood epileptic encephalopathy 3
Parent terms: is a autosomal dominant disease; is a developmental and epileptic encephalopathy
